Disease: Li-Fraumeni syndrome 1
Species: Homo sapiens
Database: Alliance of Genome Resources disease annotations
Description: A Li-Fraumeni syndrome that has material basis in heterozygous mutation in the TP53 gene on chromosome 17p13.1.
Identifier: DOID:0111503
Synonyms: LFS1
Parent terms: is a Li-Fraumeni syndrome
Evidence codes: IAGP association of genotype and phenotype; IEA electronic annotation

Associated genes (1):
- TP53 (tumor protein p53): implicated, IAGP | implicated via orthology, IEA based on Trp53 (Mmu)
